Set: hsa-miR-3162-5p
Species: Homo sapiens
Database: Harmonizome dataset TargetScan Predicted Nonconserved microRNA Targets
Link: http://www.targetscan.org/cgi-bin/targetscan/vert_70/targetscan.cgi?mirg=hsa-miR-3162-5p
Set type: microRNA
Association: target gene-microRNA associations predicted using nonconserved miRNA seed sequences
Measurement: association by computational motif search

Genes (369):
ABCB5, PCSK1, ANKRD55, RPS6KL1, CDHR1, SPATA12, TMEM9, SMC4, PYGM, LAMTOR4, SPATA31D4, CMYA5, CDH23, COG1, ICAM3, APOL6, DMRTA1, PTPN11, BACH1, ETHE1, SMARCA2, SLFN12, RTL4, POPDC3, SIAH2,
GKAP1, SLC25A44, CNOT4, DYNAP, SLC35A5, KRT6C, POP4, SEPTIN2, MADCAM1, COG6, CPN2, GTF3C3, MMGT1, OAS3, KCNJ3, JDP2, GSDMA, RPGR, ZNF35, TAPBP, ANKIB1, PI4K2A, POLE3, RAP1GDS1, ELF5,
SORCS1, SEC31B, RLBP1, C9orf163, FBP1, CLEC4G, AHCY, FAM124A, IDH1, PTER, NLRP9, YME1L1, REG1B, AP1S1, IKZF3, ATF7, SGMS1, PSG3, GOLGB1, TMEM140, PCBD1, KCNJ5-AS1, STAG3, TMEM62, MPC1,
ZNF385A, SLC9C2, DAPK2, ADGRG5, HSD17B13, PCDHB13, TMEM164, CABP5, GJC2, USP2, N4BP2L2, RIBC1, KIAA1328, RHBDD2, HMMR, PAQR3, SCN3B, RPTN, PPP1R12B, TADA3, APOLD1, YARS1, TRIM4, CFAP410, DACT1,
CCDC190, ZNFX1, FOXP1, HSPB8, OSBPL7, WFDC12, G6PC3, NOD1, SLC10A7, C19orf84, MON1B, PIGZ, ADAMTSL4, TMEM203, SPHKAP, NIT2, GATA4, UNC5B, CMKLR1, ACER2, ZBTB8B, KCTD21, ANKRD13A, CHST14, ARFGAP3,
CYS1, HNF1B, KIFC2, PARVA, TRIM7, CERCAM, PTGES, KCNB1, USP37, PCDHB4, ZNF444, LRP2BP, TIMM50, MICU1, NEUROD1, FZD10, HTR3A, TGDS, EPB41L4B, COL11A2, TMEM97, GABRE, MAP1LC3B, PRPF40A, ZNF365,
BCL6B, ETV6, NAV2, RNF170, IL18R1, VCF1, SLC25A17, CDKAL1, DTNBP1, TFF3, UQCC6, BRIP1, SNX5, PHIP, IGF2BP1, ELP3, ANAPC5, TMPRSS2, AGO4, PIK3C2B, F11, LZTS1, RTKN, HDAC3, RRAGB,
FFAR3, KIAA1549, HIF3A, RRH, LRTM2, CERS2, PCDH11Y, NT5C3A, PBX1, KCNC4, NRSN2, SEMA4G, ATAD5, ZNF710, TMC7, PLB1, ZNF214, KCTD9, PCDH11X, PPM1M, THEM6, VWA8, KCNT2, RBM43, GPCPD1,
TIRAP, ICA1L, KRTAP9-9, GCSAML, RNF185, ALCAM, ZNF618, C9orf78, F5, MYO5A, UCP3, CNP, PTCHD1, ZNF552, IDH3G, ARMH3, PLA2R1, MED23, ANGEL1, HGH1, POGK, ERP27, C17orf78, BCL2L11, ZFHX3,
DCN, AIPL1, C6orf120, PBX2, CALM2, GOLPH3L, ZNF566, PGBD2, CHORDC1, KCNK15, NEK5, KLRC3, NAALADL1, RAB11FIP5, DLX2, GABRP, SNRPB2, ITGA1, SLC12A1, ZNF215, NTRK2, ZNF577, NDRG1, SEC14L3, CSTF1,
SELENBP1, PI4KB, CDC40, DPYS, RUNDC3A, PDX1, GRM6, CPLX4, LRRC59, AGTPBP1, OTULIN, NDUFA10, KCNQ5, HNF4A, PPP1CB, CERKL, CENPQ, MYOM1, KMT5B, KPRP, HNRNPA2B1, TMEM79, TBC1D30, DELE1, SUPT6H,
HSPA12A, ERMP1, LHX9, GJB4, NPR2, PSME3, DCTN5, CLASP1, ALDH9A1, NCSTN, DMBX1, HOXA10, PABIR3, PTPN14, GADD45A, MAPT, RIC8B, MBP, EPG5, SLC4A4, TRMT5, FMOD, CEACAM8, UBE2J1, PIP4K2A,
MLLT11, SLF1, DCBLD2, XPO5, ZNF470, PRMT2IP, ZNF518B, IGDCC4, AURKA, CTF1, CEP97, TUBGCP4, AHSG, GREM1, PTK2B, AGBL3, SAGE1, GCSAM, AKR7A2, KIF2C, OR7A5, TBX19, EFR3A, ZFP36L1, ATP1A2,
HRNR, ZBTB7B, FOXL2, ENTPD5, PLET1, CFAP77, EFCAB13, POLR3A, LCT, JPH1, VAPB, SRSF1, SLC35F6, CDC6, TDRD6, SLAMF7, UBE4B, PLA2G4E, DCLK1, TMEM218, STK16, EFHC1, ICOS, PCGF3, SOHLH2,
CYP2U1, VEZF1, ERBB3, MROH7, RASGRP4, ST8SIA3, SSX3, SLC19A3, FAM177A1, EIF2B4, NCOA2, CCDC169-SOHLH2, BACE2, NIPAL2, ZNF385B, GCA, HDAC11, HINT3, ZNF780A
